DG(24:0/0:0/24:1n9)
Homo sapiens, Harmonizome dataset HMDB Metabolites of Enzymes

Link: http://www.hmdb.ca/metabolites/HMDB56119
Set type: metabolite
Association: protein-metabolite associations by manual literature curation
Measurement: association by literature curation

Genes (108):
- ARHGEF28 (Rho guanine nucleotide exchange factor 28)
- DGKI (diacylglycerol kinase iota)
- DGKE (diacylglycerol kinase epsilon)
- AKAP13 (A-kinase anchoring protein 13)
- PRKCB (protein kinase C beta)
- PLPP1 (phospholipid phosphatase 1)
- PLCH2 (phospholipase C eta 2)
- PRKCA (protein kinase C alpha)
- DAGLB (diacylglycerol lipase beta)
- VAV3 (vav guanine nucleotide exchange factor 3)
- PCYT1A (phosphate cytidylyltransferase 1A, choline)
- CEL (carboxyl ester lipase)
- CIT (citron rho-interacting serine/threonine kinase)
- SGMS1 (sphingomyelin synthase 1)
- ROCK1 (Rho associated coiled-coil containing protein kinase 1)
- UNC13C (unc-13 homolog C)
- LIPC (lipase C, hepatic type)
- TNS2 (tensin 2)
- PLCB1 (phospholipase C beta 1)
- PRKCQ (protein kinase C theta)
- ARAF (A-Raf proto-oncogene, serine/threonine kinase)
- PNPLA4 (patatin like domain 4, phospholipase and triacylglycerol lipase)
- DGKA (diacylglycerol kinase alpha)
- AGK (acylglycerol kinase)
- PLCB3 (phospholipase C beta 3)
- PNLIP (pancreatic lipase)
- UNC13A (unc-13 homolog A)
- RAF1 (Raf-1 proto-oncogene, serine/threonine kinase)
- DEF8 (differentially expressed in FDCP 8 homolog)
- CDC42BPA (CDC42 binding protein kinase alpha)
- PLCD1 (phospholipase C delta 1)
- ROCK2 (Rho associated coiled-coil containing protein kinase 2)
- GAL3ST1 (galactose-3-O-sulfotransferase 1)
- TRPC7 (transient receptor potential cation channel subfamily C member 7)
- LIPF (lipase F, gastric type)
- TRPC6 (transient receptor potential cation channel subfamily C member 6)
- KSR1 (kinase suppressor of ras 1)
- PNLIPRP2 (pancreatic lipase related protein 2 (gene/pseudogene))
- LPL (lipoprotein lipase)
- PLCZ1 (phospholipase C zeta 1)
- PLEKHM3 (pleckstrin homology domain containing M3)
- LIPG (lipase G, endothelial type)
- PGS1 (phosphatidylglycerophosphate synthase 1)
- PLPP3 (phospholipid phosphatase 3)
- PNLIPRP1 (pancreatic lipase related protein 1)
- PLCE1 (phospholipase C epsilon 1)
- ARHGEF2 (Rho/Rac guanine nucleotide exchange factor 2)
- RASGRP1 (RAS guanyl releasing protein 1)
- AWAT1 (acyl-CoA wax alcohol acyltransferase 1)
- MYO9B (myosin IXB)
- SLC27A1 (solute carrier family 27 member 1)
- DGKQ (diacylglycerol kinase theta)
- PRKD3 (protein kinase D3)
- PRKCE (protein kinase C epsilon)
- CDC42BPB (CDC42 binding protein kinase beta)
- STAC3 (SH3 and cysteine rich domain 3)
- VAV2 (vav guanine nucleotide exchange factor 2)
- RAPGEF2 (Rap guanine nucleotide exchange factor 2)
- PLCG1 (phospholipase C gamma 1)
- BRAF (B-Raf proto-oncogene, serine/threonine kinase)
- PLCD3 (phospholipase C delta 3)
- PLCD4 (phospholipase C delta 4)
- CDIPT (CDP-diacylglycerol--inositol 3-phosphatidyltransferase)
- DGAT2 (diacylglycerol O-acyltransferase 2)
- ARHGAP29 (Rho GTPase activating protein 29)
- PRKCZ (protein kinase C zeta)
- PRKD1 (protein kinase D1)
- CDS2 (CDP-diacylglycerol synthase 2)
- PLPP2 (phospholipid phosphatase 2)
- PRKD2 (protein kinase D2)
- LIPE (lipase E, hormone sensitive type)
- PRKCG (protein kinase C gamma)
- GMIP (GEM interacting protein)
- PNPLA2 (patatin like domain 2, triacylglycerol lipase)
- PLCH1 (phospholipase C eta 1)
- PITPNM1 (phosphatidylinositol transfer protein membrane associated 1)
- MOGAT1 (monoacylglycerol O-acyltransferase 1)
- RASSF1 (Ras association domain family member 1)
- UNC13B (unc-13 homolog B)
- PRKCI (protein kinase C iota)
- DGAT2L6 (diacylglycerol O-acyltransferase 2 like 6)
- DGKG (diacylglycerol kinase gamma)
- MOGAT3 (monoacylglycerol O-acyltransferase 3)
- RASGRP4 (RAS guanyl releasing protein 4)
- PRKCH (protein kinase C eta)
- AWAT2 (acyl-CoA wax alcohol acyltransferase 2)
- DGKD (diacylglycerol kinase delta)
- PLCB2 (phospholipase C beta 2)
- KSR2 (kinase suppressor of ras 2)
- ARHGAP45 (Rho GTPase activating protein 45)
- DGKB (diacylglycerol kinase beta)
- MOGAT2 (monoacylglycerol O-acyltransferase 2)
- DGKH (diacylglycerol kinase eta)
- DGKK (diacylglycerol kinase kappa)
- CDS1 (CDP-diacylglycerol synthase 1)
- PNLIPRP3 (pancreatic lipase related protein 3)
- CDC42BPG (CDC42 binding protein kinase gamma)
- SGMS2 (sphingomyelin synthase 2)
- PLCG2 (phospholipase C gamma 2)
- DAGLA (diacylglycerol lipase alpha)
- TRPC3 (transient receptor potential cation channel subfamily C member 3)
- CHPT1 (choline phosphotransferase 1)
- PNPLA3 (patatin like domain 3, 1-acylglycerol-3-phosphate O-acyltransferase)
- PLCB4 (phospholipase C beta 4)
- RASGRP2 (RAS guanyl releasing protein 2)
- PRKCD (protein kinase C delta)
- PLEKHM1 (pleckstrin homology and RUN domain containing M1)
- DGAT1 (diacylglycerol O-acyltransferase 1)
